SMARCC1 (SWI/SNF related BAF chromatin remodeling complex subunit C1) (part 8 of 9)
Homo sapiens, GTRD 20.06

Method: at least one ChIP-seq meta-cluster of the factor in the promoter, -1000 to +100 bp from the transcription start site

Bound genes, continued:
PTCD2 PTCD3 PTCH1 PTCH2 PTCHD4 PTCSC3 PTDSS1 PTDSS2 PTEN PTENP1 PTENP1-AS PTER PTF1A PTGDR2 PTGDS PTGER1 PTGER2 PTGER3 PTGER4 PTGER4P2-CDK2AP2P2 PTGES PTGES2 PTGES2-DT PTGES3 PTGES3L
PTGES3L-AARSD1 PTGFR PTGFRN PTGIR PTGIS PTGR1 PTGR2 PTGR3 PTGS1 PTGS2 PTH1R PTH2 PTH2R PTHLH PTK2 PTK2B PTK6 PTK7 PTMA PTMS PTOV1 PTOV1-AS1 PTP4A1 PTP4A2 PTP4A3
PTPA PTPDC1 PTPMT1 PTPN1 PTPN11 PTPN12 PTPN13 PTPN14 PTPN18 PTPN2 PTPN20 PTPN21 PTPN22 PTPN23 PTPN23-DT PTPN3 PTPN4 PTPN5 PTPN6 PTPN7 PTPN9 PTPRA PTPRB PTPRC PTPRC-AS1
PTPRD PTPRD-AS1 PTPRD-DT PTPRE PTPRF PTPRG PTPRG-AS1 PTPRH PTPRJ PTPRK PTPRM PTPRN PTPRN2 PTPRO PTPRQ PTPRR PTPRS PTPRU PTPRZ1 PTRH1 PTRH2 PTRHD1 PTS PTTG1 PTTG1IP
PTX3 PUDP PUF60 PUM1 PUM2 PUM3 PURA PURB PURG PURPL PUS1 PUS10 PUS3 PUS7 PUS7L PUSL1 PVALB PVALEF PVR PVRIG PVT1 PWP1 PWP2 PWWP2A PWWP2B
PWWP3A PWWP3B PXDC1 PXDN PXK PXMP2 PXMP4 PXN PXN-AS1 PXT1 PXYLP1 PYCARD PYCARD-AS1 PYCR1 PYCR2 PYCR3 PYDC2 PYGB PYGL PYGM PYGO1 PYGO2 PYM1 PYROXD1 PYROXD2
PYURF PZP QARS1 QDPR QKI QNG1 QPCT QPCTL QPRT QRFP QRFPR QRICH1 QRSL1 QSER1 QSOX1 QSOX2 QTGAL QTMAN QTRT1 QTRT2 R3HCC1 R3HCC1L R3HDM1 R3HDM2 R3HDM2-DT
R3HDM4 RAB10 RAB11A RAB11B RAB11B-AS1 RAB11FIP1 RAB11FIP2 RAB11FIP3 RAB11FIP4 RAB11FIP5 RAB12 RAB13 RAB14 RAB15 RAB17 RAB17-DT RAB18 RAB19 RAB1A RAB1B RAB20 RAB21 RAB22A RAB23 RAB24
RAB25 RAB26 RAB27A RAB27B RAB28 RAB29 RAB2A RAB2B RAB30 RAB30-DT RAB31 RAB32 RAB33B RAB33B-AS1 RAB34 RAB35 RAB35-AS1 RAB36 RAB37 RAB39A RAB39B RAB3A RAB3B RAB3C RAB3D
RAB3GAP1 RAB3GAP2 RAB3IL1 RAB3IP RAB3IP-DT RAB40B RAB40C RAB42 RAB43 RAB44 RAB4A RAB4A-AS1 RAB4B RAB5A RAB5B RAB5C RAB5IF RAB6A RAB6B RAB6C-AS1 RAB6D RAB7A RAB7B RAB8A RAB8B
RAB9A RABAC1 RABEP1 RABEP2 RABEPK RABGAP1 RABGAP1L RABGAP1L-AS1 RABGAP1L-DT RABGEF1 RABGEF1P1 RABGGTA RABGGTB RABL2A RABL2B RABL3 RABL6 RAC1 RAC2 RAC3 RACGAP1 RACK1 RAD1 RAD17 RAD18
RAD21 RAD21-AS1 RAD21L1 RAD23A RAD23B RAD50 RAD51 RAD51-AS1 RAD51AP1 RAD51B RAD51C RAD51D RAD52 RAD54B RAD54L RAD9A RAD9B RADIL RADX RAE1 RAET1E RAET1E-AS1 RAET1G RAET1K RAET1L
RAF1 RAG1 RAG2 RAI1 RAI14 RAI2 RALA RALB RALBP1 RALGAPA1 RALGAPA1P1 RALGAPA2 RALGAPB RALGDS RALGPS1 RALGPS2 RALY RALYL RAMAC RAMACL RAMP1 RAMP2 RAMP2-AS1 RAMP3 RAN
RANBP1 RANBP10 RANBP17 RANBP2 RANBP3 RANBP3-DT RANBP3L RANBP6 RANBP9 RANGAP1 RANGRF RAP1A RAP1B RAP1GAP RAP1GAP2 RAP1GAP2-AS1 RAP1GDS1 RAP2A RAP2B RAP2C RAP2C-AS1 RAPGEF1 RAPGEF2 RAPGEF3 RAPGEF4
RAPGEF5 RAPGEF6 RAPGEFL1 RAPH1 RAPSN RARA RARB RARG RARRES2P6 RARS1 RARS2 RASA1 RASA2 RASA2-IT1 RASA3 RASA4 RASA4B RASAL1 RASAL2 RASAL2-AS1 RASAL3 RASD1 RASD2 RASEF RASGEF1A
RASGEF1B RASGEF1C RASGRF1 RASGRF2 RASGRP1 RASGRP2 RASGRP3 RASGRP4 RASIP1 RASL10A RASL10B RASL11A RASL11B RASSF1 RASSF1-AS1 RASSF10 RASSF2 RASSF3 RASSF3-AS1 RASSF4 RASSF5 RASSF6 RASSF7 RASSF8 RASSF8-AS1
RASSF9 RAVER1 RAVER2 RAX RB1 RB1-DT RB1CC1 RBAK RBAK-RBAKDN RBBP4 RBBP5 RBBP6 RBBP7 RBBP8 RBBP8-AS1 RBBP8NL RBBP9 RBCK1 RBFA RBFOX1 RBFOX2 RBFOX3 RBIS RBKS RBL1
RBL2 RBM10 RBM11 RBM11P1 RBM12 RBM12B RBM12B-AS1 RBM12B-DT RBM14 RBM14-RBM4 RBM15 RBM15-AS1 RBM15B RBM17 RBM18 RBM19 RBM20 RBM22 RBM23 RBM24 RBM25 RBM26 RBM26-AS1 RBM27 RBM27-POU4F3
RBM28 RBM3 RBM33 RBM33-DT RBM34 RBM38 RBM39 RBM4 RBM41 RBM42 RBM43 RBM44 RBM45 RBM47 RBM48 RBM4B RBM5 RBM5-AS1 RBM6 RBM7 RBM8A RBMS1 RBMS2 RBMS3 RBMS3-AS3
RBMX RBMX2 RBMX2P1 RBMXL1 RBMXL2 RBP1 RBP2 RBP4 RBP5 RBP7 RBPJ RBPJL RBPMS RBPMS-AS1 RBPMS2 RBSN RBX1 RC3H1 RC3H1-DT RC3H2 RCAN1 RCAN2 RCAN2-DT RCAN3 RCBTB1
RCBTB2 RCC1 RCC1L RCC2 RCC2-AS1 RCCD1 RCE1 RCHY1 RCL1 RCN1 RCN2 RCN3 RCOR1 RCOR2 RCOR3 RCSD1 RCVRN RDH10 RDH10-AS1 RDH11 RDH12 RDH13 RDH14 RDH5 RDM1
RDM1P5 RDUR RDX RECK RECQL RECQL4 RECQL5 REEP1 REEP2 REEP3 REEP4 REEP5 REEP6 REG1A REG4 REL REL-DT RELA RELB RELCH RELL1 RELL2 RELN RELT REN
REP15 REPIN1 REPIN1-AS1 REPS1 REPS2 RER1 RERE RERG RERG-AS1 RERGL RESF1 RESP18 REST RET RETREG1 RETREG1-AS1 RETREG2 RETREG3 RETSAT REV1 REV3L REX1BD REXO1 REXO2 REXO4
REXO5 RF02164 RFC1 RFC2 RFC3 RFC4 RFC5 RFESD RFFL RFK RFNG RFPL2 RFPL4AP5 RFT1 RFTN1 RFTN2 RFWD3 RFX1 RFX2 RFX2-AS1 RFX3 RFX4 RFX5 RFX5-AS1 RFX7
RFX8 RFXANK RFXAP RGCC RGL1 RGL2 RGL3 RGL4 RGMA RGMB RGMB-AS1 RGP1 RGPD2 RGPD8 RGS1 RGS10 RGS12 RGS13 RGS14 RGS16 RGS17 RGS18 RGS19 RGS2 RGS20
RGS21 RGS22 RGS3 RGS4 RGS5 RGS6 RGS7 RGS7BP RGS9 RGS9BP RHAG RHBDD1 RHBDD2 RHBDD3 RHBDF1 RHBDF2 RHBDL1 RHBDL2 RHBDL3 RHBG RHCE RHCG RHEB RHEBL1 RHEX
RHNO1 RHOA RHOB RHOBTB1 RHOBTB2 RHOBTB2-AS1 RHOBTB3 RHOC RHOD RHOF RHOG RHOH RHOJ RHOQ RHOT1 RHOT2 RHOU RHOV RHOXF1-AS1 RHOXF1P1 RHPN1 RHPN1-AS1 RHPN2 RIBC1 RIBC2
RIC1 RIC3 RIC3-DT RIC8A RIC8B RICTOR RIDA RIDAP1 RIF1 RIGI RIIAD1 RILP RILPL1 RILPL2 RIMKLA RIMKLB RIMOC1 RIMS1 RIMS2 RIMS3 RIMS4 RIN1 RIN2 RIN3 RING1
RINL RINT1 RIOK1 RIOK2 RIOK3 RIOX1 RIOX2 RIPK1 RIPK2 RIPK4 RIPOR1 RIPOR2 RIPOR3 RIPOR3-AS1 RIPPLY1 RIPPLY2 RIT1 RITA1 RLF RLIG1 RLIM RLN1 RMC1 RMDN1 RMDN2
RMDN3 RMI1 RMI2 RMND1 RMND5A RMND5B RMP24 RMP64 RMRP RMST RN7SK RN7SKP1 RN7SKP103 RN7SKP106 RN7SKP11 RN7SKP110 RN7SKP114 RN7SKP116 RN7SKP122 RN7SKP123 RN7SKP126 RN7SKP134 RN7SKP152 RN7SKP153 RN7SKP16
RN7SKP172 RN7SKP175 RN7SKP190 RN7SKP192 RN7SKP193 RN7SKP212 RN7SKP220 RN7SKP226 RN7SKP234 RN7SKP235 RN7SKP241 RN7SKP244 RN7SKP247 RN7SKP253 RN7SKP254 RN7SKP260 RN7SKP261 RN7SKP272 RN7SKP276 RN7SKP34 RN7SKP37 RN7SKP38 RN7SKP43 RN7SKP5 RN7SKP54
RN7SKP57 RN7SKP83 RN7SKP85 RN7SKP9 RN7SKP91 RN7SKP92 RN7SL1 RN7SL108P RN7SL144P RN7SL145P RN7SL148P RN7SL150P RN7SL156P RN7SL160P RN7SL181P RN7SL187P RN7SL2 RN7SL205P RN7SL211P RN7SL241P RN7SL273P RN7SL290P RN7SL299P RN7SL3 RN7SL30P
RN7SL318P RN7SL320P RN7SL326P RN7SL332P RN7SL346P RN7SL353P RN7SL371P RN7SL382P RN7SL383P RN7SL38P RN7SL391P RN7SL399P RN7SL402P RN7SL408P RN7SL418P RN7SL41P RN7SL429P RN7SL434P RN7SL440P RN7SL444P RN7SL446P RN7SL447P RN7SL454P RN7SL456P RN7SL45P
RN7SL473P RN7SL496P RN7SL519P RN7SL51P RN7SL521P RN7SL523P RN7SL525P RN7SL531P RN7SL535P RN7SL555P RN7SL564P RN7SL570P RN7SL57P RN7SL58P RN7SL592P RN7SL600P RN7SL607P RN7SL615P RN7SL624P RN7SL634P RN7SL635P RN7SL638P RN7SL63P RN7SL646P RN7SL653P
RN7SL655P RN7SL657P RN7SL65P RN7SL672P RN7SL675P RN7SL684P RN7SL688P RN7SL68P RN7SL692P RN7SL698P RN7SL700P RN7SL706P RN7SL734P RN7SL735P RN7SL736P RN7SL738P RN7SL741P RN7SL749P RN7SL757P RN7SL760P RN7SL774P RN7SL784P RN7SL78P RN7SL815P RN7SL817P
RN7SL822P RN7SL824P RN7SL826P RN7SL832P RN7SL868P RN7SL89P RNA5S11 RNA5S12 RNA5S13 RNA5S17 RNA5SP105 RNA5SP107 RNA5SP111 RNA5SP113 RNA5SP116 RNA5SP124 RNA5SP137 RNA5SP139 RNA5SP143 RNA5SP144 RNA5SP146 RNA5SP152 RNA5SP155 RNA5SP158 RNA5SP159
RNA5SP160 RNA5SP162 RNA5SP173 RNA5SP174 RNA5SP18 RNA5SP180 RNA5SP184 RNA5SP19 RNA5SP194 RNA5SP197 RNA5SP20 RNA5SP201 RNA5SP207 RNA5SP21 RNA5SP211 RNA5SP22 RNA5SP221 RNA5SP222 RNA5SP223 RNA5SP234 RNA5SP237 RNA5SP241 RNA5SP242 RNA5SP243 RNA5SP250
RNA5SP265 RNA5SP268 RNA5SP276 RNA5SP277 RNA5SP283 RNA5SP289 RNA5SP295 RNA5SP298 RNA5SP30 RNA5SP304 RNA5SP323 RNA5SP331 RNA5SP334 RNA5SP351 RNA5SP352 RNA5SP362 RNA5SP378 RNA5SP387 RNA5SP390 RNA5SP40 RNA5SP406 RNA5SP410 RNA5SP425 RNA5SP429 RNA5SP431
RNA5SP432 RNA5SP44 RNA5SP442 RNA5SP450 RNA5SP456 RNA5SP463 RNA5SP478 RNA5SP481 RNA5SP490 RNA5SP491 RNA5SP492 RNA5SP493 RNA5SP499 RNA5SP51 RNA5SP53 RNA5SP530 RNA5SP531 RNA5SP60 RNA5SP72 RNA5SP75 RNA5SP88 RNA5SP89 RNASE11 RNASE13 RNASE3
RNASE4 RNASEH1 RNASEH1-DT RNASEH2A RNASEH2B RNASEH2C RNASEK RNASEK-C17orf49 RNASEL RNASET2 RND1 RND2 RND3 RNF10 RNF103 RNF103-CHMP3 RNF11 RNF111 RNF113A RNF114 RNF115 RNF121 RNF122 RNF123 RNF125
RNF126 RNF126P1 RNF128 RNF13 RNF130 RNF135 RNF138 RNF138P2 RNF139 RNF139-DT RNF14 RNF141 RNF144A RNF144B RNF145 RNF146 RNF149 RNF150 RNF152 RNF157 RNF157-AS1 RNF166 RNF167 RNF168 RNF169
RNF17 RNF170 RNF175 RNF180 RNF181 RNF182 RNF183 RNF185 RNF187 RNF19A RNF19B RNF2 RNF20 RNF207 RNF208 RNF212 RNF212B RNF213 RNF213-AS1 RNF214 RNF215 RNF216 RNF216-IT1 RNF216P1 RNF217
RNF217-AS1 RNF220 RNF222 RNF223 RNF224 RNF225 RNF227 RNF24 RNF25 RNF26 RNF31 RNF32 RNF32-DT RNF34 RNF38 RNF39 RNF4 RNF40 RNF41 RNF43 RNF44 RNF5 RNF6 RNF7 RNF8
RNFT1 RNFT1-DT RNFT2 RNGTT RNH1 RNLS RNMT RNPC3 RNPC3-DT RNPEP RNPEPL1 RNPS1 RNU1-1 RNU1-119P RNU1-123P RNU1-134P RNU1-139P RNU1-148P RNU1-19P RNU1-2 RNU1-38P RNU1-39P RNU1-58P RNU1-5P RNU1-61P
RNU1-63P RNU1-6P RNU1-75P RNU1-77P RNU1-7P RNU1-8P RNU1-93P RNU11 RNU12 RNU2-15P RNU2-17P RNU2-2 RNU2-37P RNU2-4P RNU2-61P RNU2-63P RNU2-6P RNU2-8P RNU4-10P RNU4-13P RNU4-2 RNU4-26P RNU4-39P RNU4-41P RNU4-47P
RNU4-55P RNU4-57P RNU4-60P RNU4-63P RNU4-71P RNU4-73P RNU4-75P RNU4-91P RNU4-9P RNU4ATAC RNU4ATAC16P RNU4ATAC18P RNU4ATAC2P RNU5A-1 RNU5A-8P RNU5B-1 RNU5D-1 RNU5E-1 RNU5E-10P RNU5E-4P RNU5E-6P RNU5E-8P RNU5F-1 RNU5F-2P RNU5F-4P
RNU5F-7P RNU6-1 RNU6-1000P RNU6-1001P RNU6-1004P RNU6-1006P RNU6-1008P RNU6-1013P RNU6-1014P RNU6-1016P RNU6-1018P RNU6-1021P RNU6-1034P RNU6-1039P RNU6-103P RNU6-1055P RNU6-105P RNU6-1062P RNU6-1067P RNU6-1069P RNU6-1073P RNU6-1074P RNU6-107P RNU6-1091P RNU6-1093P
RNU6-1102P RNU6-1105P RNU6-1106P RNU6-1110P RNU6-1116P RNU6-1120P RNU6-112P RNU6-1136P RNU6-1137P RNU6-1145P RNU6-1151P RNU6-1160P RNU6-1175P RNU6-1177P RNU6-117P RNU6-1181P RNU6-1205P RNU6-1213P RNU6-1220P RNU6-1226P RNU6-122P RNU6-1231P RNU6-1233P RNU6-1234P RNU6-1262P
RNU6-1271P RNU6-1272P RNU6-1276P RNU6-1277P RNU6-1283P RNU6-1286P RNU6-1288P RNU6-1291P RNU6-1292P RNU6-1298P RNU6-1299P RNU6-1300P RNU6-1306P RNU6-1309P RNU6-1324P RNU6-1326P RNU6-1327P RNU6-1329P RNU6-1330P RNU6-1336P RNU6-1337P RNU6-1338P RNU6-133P RNU6-135P RNU6-13P
RNU6-143P RNU6-14P RNU6-163P RNU6-168P RNU6-169P RNU6-173P RNU6-188P RNU6-189P RNU6-195P RNU6-2 RNU6-20P RNU6-218P RNU6-220P RNU6-223P RNU6-227P RNU6-228P RNU6-22P RNU6-237P RNU6-246P RNU6-253P RNU6-260P RNU6-263P RNU6-268P RNU6-280P RNU6-287P
RNU6-288P RNU6-293P RNU6-296P RNU6-304P RNU6-307P RNU6-312P RNU6-313P RNU6-316P RNU6-323P RNU6-334P RNU6-335P RNU6-34P RNU6-358P RNU6-363P RNU6-369P RNU6-378P RNU6-384P RNU6-397P RNU6-400P RNU6-401P RNU6-406P RNU6-407P RNU6-409P RNU6-410P RNU6-411P
RNU6-428P RNU6-430P RNU6-433P RNU6-436P RNU6-44P RNU6-450P RNU6-460P RNU6-466P RNU6-470P RNU6-474P RNU6-47P RNU6-488P RNU6-505P RNU6-507P RNU6-513P RNU6-522P RNU6-530P RNU6-531P RNU6-532P RNU6-535P RNU6-549P RNU6-553P RNU6-554P RNU6-559P RNU6-55P
RNU6-560P RNU6-563P RNU6-564P RNU6-565P RNU6-566P RNU6-572P RNU6-599P RNU6-601P RNU6-606P RNU6-611P RNU6-628P RNU6-636P RNU6-63P RNU6-643P RNU6-644P RNU6-645P RNU6-64P RNU6-652P RNU6-653P RNU6-658P RNU6-665P RNU6-667P RNU6-668P RNU6-678P RNU6-680P
RNU6-681P RNU6-696P RNU6-7 RNU6-703P RNU6-709P RNU6-712P RNU6-71P RNU6-720P RNU6-724P RNU6-728P RNU6-730P RNU6-748P RNU6-750P RNU6-755P RNU6-777P RNU6-784P RNU6-796P RNU6-797P RNU6-798P RNU6-8 RNU6-800P RNU6-801P RNU6-808P RNU6-813P RNU6-821P
RNU6-826P RNU6-833P RNU6-835P RNU6-83P RNU6-841P RNU6-842P RNU6-844P RNU6-84P RNU6-859P RNU6-863P RNU6-869P RNU6-875P RNU6-876P RNU6-877P RNU6-883P RNU6-884P RNU6-895P RNU6-897P RNU6-89P RNU6-9 RNU6-909P RNU6-90P RNU6-914P RNU6-918P RNU6-920P
RNU6-925P RNU6-927P RNU6-929P RNU6-92P RNU6-932P RNU6-947P RNU6-950P RNU6-951P RNU6-952P RNU6-954P RNU6-975P RNU6-986P RNU6-988P RNU6-991P RNU6-992P RNU6-993P RNU6-995P RNU6-999P RNU6ATAC RNU6ATAC11P RNU6ATAC13P RNU6ATAC21P RNU6ATAC22P RNU6ATAC27P RNU6ATAC32P
RNU6ATAC34P RNU6ATAC37P RNU6ATAC38P RNU6ATAC39P RNU6ATAC3P RNU6ATAC41P RNU6ATAC9P RNU7-1 RNU7-102P RNU7-11P RNU7-130P RNU7-140P RNU7-143P RNU7-148P RNU7-153P RNU7-155P RNU7-169P RNU7-181P RNU7-194P RNU7-195P RNU7-20P RNU7-24P RNU7-25P RNU7-27P RNU7-35P
RNU7-45P RNU7-55P RNU7-57P RNU7-60P RNU7-67P RNU7-6P RNU7-73P RNU7-84P RNU7-88P RNU7-90P RNU7-97P RNVU1-14 RNVU1-15 RNVU1-18 RNVU1-19 RNVU1-2 RNVU1-21 RNVU1-22 RNVU1-24 RNVU1-26 RNVU1-27 RNVU1-28 RNVU1-2A RNVU1-3 RNVU1-31
RNVU1-34 RNVU1-4 RNVU1-6 RNVU1-7 RNY1 RNY1P1 RNY1P10 RNY1P11 RNY1P13 RNY1P14 RNY1P16 RNY3 RNY3P1 RNY3P11 RNY3P13 RNY3P14 RNY3P2 RNY3P4 RNY4 RNY4P20 RNY4P37 RNY4P7 RO60 ROBO1 ROBO2
ROBO3 ROBO4 ROCK1 ROCK1P1 ROCK2 ROGDI ROM1 ROMO1 ROPN1L ROR1 ROR1-AS1 ROR2 RORA RORA-AS1 RORB RORC ROSSALIND RP1 RP1L1 RP2 RP9 RP9P RPA1 RPA2 RPA3
RPAIN RPAP1 RPAP2 RPAP3 RPE RPEL1 RPF1 RPF2 RPF2P2 RPGR RPGRIP1 RPGRIP1L RPH3A RPH3AL RPIA RPL10 RPL10A RPL10P15 RPL10P3 RPL10P7 RPL10P8 RPL11 RPL12 RPL12P10 RPL12P12
RPL12P25 RPL12P46 RPL13 RPL13A RPL13AP20 RPL13AP21 RPL13AP22 RPL13AP26 RPL13P10 RPL13P5 RPL14 RPL14P3 RPL15 RPL15P11 RPL15P20 RPL15P4 RPL17 RPL17-C18orf32 RPL17P18 RPL17P19 RPL17P30 RPL17P32 RPL17P4 RPL18 RPL18A
RPL18AP14 RPL18AP3 RPL18P10 RPL18P8 RPL19 RPL19P14 RPL19P2 RPL19P3 RPL21 RPL21P112 RPL21P116 RPL21P117 RPL21P122 RPL21P124 RPL21P18 RPL21P21 RPL21P25 RPL21P33 RPL21P37 RPL21P40 RPL21P42 RPL21P43 RPL21P50 RPL21P64 RPL21P75
RPL21P78 RPL21P91 RPL21P92 RPL21P96 RPL22 RPL22L1 RPL22P19 RPL22P7 RPL23 RPL23A RPL23AP21 RPL23AP23 RPL23AP37 RPL23AP48 RPL23AP5 RPL23AP7 RPL23AP79 RPL23AP82 RPL24 RPL24P8 RPL24P9 RPL26 RPL26L1 RPL26L1-AS1 RPL26P13
RPL26P20 RPL26P22 RPL26P5 RPL26P8 RPL27 RPL27A RPL27P11 RPL27P3 RPL27P4 RPL27P9 RPL28 RPL29 RPL29P34 RPL3 RPL30 RPL30P10 RPL30P12 RPL30P9 RPL31 RPL31P24 RPL31P25 RPL31P37 RPL31P38 RPL31P43 RPL31P64
RPL32 RPL32P14 RPL32P27 RPL32P3 RPL32P30 RPL32P6 RPL34 RPL34-DT RPL34P23 RPL34P5 RPL35 RPL35A RPL35AP10 RPL35AP17 RPL35AP3 RPL35P1 RPL36 RPL36A RPL36A-HNRNPH2 RPL36AL RPL36AP14 RPL36AP21 RPL36AP47 RPL36P1 RPL36P10
RPL37 RPL37A RPL37A-DT RPL37AP9 RPL38 RPL39 RPL39L RPL39P28 RPL4 RPL41 RPL4P4 RPL4P6 RPL5 RPL5P11 RPL5P14 RPL5P24 RPL5P28 RPL5P6 RPL5P7 RPL6 RPL6P12 RPL6P22 RPL6P30 RPL6P5 RPL6P7
RPL7 RPL7A RPL7AP32 RPL7AP4 RPL7AP47 RPL7AP5 RPL7AP54 RPL7AP57 RPL7AP60 RPL7AP74 RPL7AP78 RPL7AP8 RPL7AP80 RPL7AP82 RPL7AP83 RPL7L1 RPL7L1P21 RPL7L1P8 RPL7L1P9 RPL7P18 RPL7P27 RPL7P29 RPL7P3 RPL7P30 RPL7P37
RPL7P39 RPL7P52 RPL7P60 RPL8 RPL8P5 RPL9 RPL9P12 RPL9P14 RPL9P15 RPL9P17 RPL9P22 RPL9P24 RPL9P27 RPL9P32 RPLP0 RPLP0P10 RPLP0P12 RPLP0P2 RPLP0P3 RPLP1 RPLP1P13 RPLP1P9 RPLP2 RPLP2P1 RPLP2P4
RPN1 RPN2 RPP14 RPP21 RPP25 RPP25L RPP30 RPP38 RPP38-DT RPP40 RPPH1 RPPH1-2P RPPH1-3P RPRD1A RPRD1B RPRD2 RPRM RPRML RPS10 RPS10-NUDT3 RPS10P22 RPS11 RPS11P1 RPS11P4 RPS12
RPS12P6 RPS13 RPS13P4 RPS13P8 RPS14 RPS14P10 RPS14P6 RPS14P7 RPS15 RPS15A RPS15AP1 RPS15AP16 RPS15AP18 RPS15AP20 RPS15AP26 RPS15AP29 RPS15AP30 RPS15AP40 RPS15P2 RPS16 RPS17 RPS17P1 RPS17P11 RPS17P2 RPS17P6
RPS17P7 RPS18 RPS18P3 RPS19 RPS19BP1 RPS2 RPS20 RPS20P15 RPS20P20 RPS20P25 RPS20P28 RPS20P29 RPS20P31 RPS20P9 RPS21 RPS21-DT RPS21P5 RPS23 RPS23P2 RPS23P3 RPS24 RPS24P12 RPS25 RPS25P10 RPS26
RPS26P21 RPS27 RPS27A RPS27AP6 RPS27L RPS27P1 RPS27P18 RPS27P30 RPS28 RPS29 RPS29P20 RPS29P25 RPS29P27 RPS2P10 RPS2P14 RPS2P33 RPS2P37 RPS2P46 RPS3 RPS3A RPS3AP18 RPS3AP20 RPS3AP32 RPS3AP6 RPS3AP7
RPS4X RPS4XP10 RPS4XP12 RPS4XP16 RPS4XP20 RPS4XP5 RPS4Y1 RPS5 RPS5P5 RPS6 RPS6KA1 RPS6KA2 RPS6KA2-IT1 RPS6KA3 RPS6KA4 RPS6KA5 RPS6KA6 RPS6KB1 RPS6KB2 RPS6KC1 RPS6KL1 RPS6P17 RPS6P8 RPS6P9 RPS7
RPS7P1 RPS7P10 RPS7P3 RPS8 RPS8P7 RPS9 RPSA RPSAP21 RPSAP31 RPSAP36 RPSAP46 RPSAP48 RPSAP51 RPSAP52 RPSAP54 RPSAP57 RPSAP65 RPSAP71 RPSAP74 RPTOR RPUSD1 RPUSD2 RPUSD3 RPUSD4 RRAD
RRAGA RRAGB RRAGC RRAGC-DT RRAGD RRAS RRAS2 RRBP1 RREB1 RRM1 RRM2 RRM2B RRM2P2 RRN3 RRN3P1 RRP1 RRP12 RRP15 RRP1B RRP36 RRP7A RRP7BP RRP8 RRP9 RRS1
RRS1-DT RSAD1 RSAD2 RSBN1 RSBN1L RSF1 RSKR RSL1D1 RSL24D1 RSPH1 RSPH1-DT RSPH14 RSPH3 RSPH4A RSPH6A RSPH9 RSPO1 RSPO2 RSPO3 RSPO4 RSPRY1 RSRC1 RSRC2 RSRP1 RSU1
RTBDN RTBDN-AS1 RTCA RTCB RTEL1 RTEL1-TNFRSF6B RTF1 RTF2 RTKN RTKN2 RTL10 RTL5 RTL6 RTL8A RTL8C RTL9 RTN1 RTN2 RTN3 RTN4 RTN4IP1 RTN4IP1P1 RTN4R RTN4RL1 RTN4RL2
RTP3 RTP5 RTRAF RTTN RUBCN RUBCNL RUFY1 RUFY2 RUFY3 RUFY4 RUMY1 RUMY2 RUMY4 RUNDC1 RUNDC3A RUNDC3B RUNX1T1 RUNX2 RUNX3 RUSC1 RUSC1-AS1 RUSC2 RUSF1 RUSF1-DT RUVBL1
RUVBL1-AS1 RUVBL2 RWDD1 RWDD2A RWDD2B RWDD3 RWDD3-DT RWDD4 RXFP1 RXFP3 RXFP4 RXRA RXRB RXRG RXYLT1 RXYLT1-AS1 RYK RYR1 RYR2 RYR3 RYR3-DT S100A1 S100A10 S100A11 S100A12
S100A13 S100A14 S100A16 S100A2 S100A3 S100A4 S100A5 S100A6 S100A8 S100A9 S100B S100P S100PBP S100Z S1PR1 S1PR2 S1PR3 S1PR4 S1PR5 SAA1 SAA4 SAAL1 SAC3D1 SACK1A SACK1A-AS1
SACK1B SACK1D SACK1E SACK1F SACK1G SACK1H SACM1L SACS SAE1 SAFB SAFB2 SAG SAGE1 SAILR SALL1 SALL2 SALL3 SALL4 SALL4P1 SALL4P3 SALRNA2 SAMD10 SAMD11 SAMD12 SAMD13
SAMD14 SAMD15 SAMD3 SAMD4A SAMD4B SAMD5 SAMD7 SAMD8 SAMD9 SAMD9L SAMHD1 SAMM50 SAMSN1 SAMTOR SANBR SAP130 SAP18 SAP18P1 SAP30 SAP30-DT SAP30BP SAP30BP-AS1 SAP30L SAP30L-AS1 SAPCD1
SAPCD2 SAR1A SAR1B SARAF SARDH SARM1 SARNP SARS1 SARS2 SART1 SART3 SASH1 SASH3 SASS6 SAT1 SAT1-DT SAT2 SATB1 SATB2 SATB2-AS1 SAV1 SAXO1 SAXO2 SAXO3 SAXO4
SAXO5 SAXO6 SAYSD1 SBDS SBDSP1 SBF1 SBF2 SBF2-AS1 SBK1 SBK2 SBNO1 SBNO1-AS1 SBNO2 SBSPON SC5D SCAANT1 SCAF1 SCAF11 SCAF4 SCAF8 SCAI SCAMP1 SCAMP1-AS1 SCAMP2 SCAMP3
SCAMP4 SCAMP5 SCAND1 SCAND3 SCAND3-AS1 SCAP SCAPER SCARA3 SCARA5 SCARB1 SCARB2 SCARF1 SCARF2 SCARNA13 SCARNA16 SCARNA17 SCARNA18B SCARNA2 SCARNA3 SCARNA8 SCARNA9 SCAT1 SCAT2 SCAT8 SCCPDH
SCD SCD5 SCDAL SCFD1 SCFD2 SCG2 SCG3 SCG5 SCG5-AS1 SCGB1C2 SCGB1D2 SCGB2A1 SCGB3A2 SCGN SCHIP1 SCIN SCIRT SCLT1 SCLY SCMH1 SCMH1-DT SCML1 SCML2 SCML4 SCN11A
SCN1A SCN1B SCN2A SCN3A SCN3B SCN4A SCN4B SCN5A SCN7A SCN8A SCN9A SCNN1A SCNN1B SCNN1D SCNN1G SCO1 SCO2 SCOC SCP2 SCPEP1 SCRIB SCRN1 SCRN2 SCRN3 SCRT1
SCT SCTR SCTR-AS1 SCUBE1 SCUBE1-AS1 SCUBE2 SCUBE3 SCX SCYL1 SCYL2 SCYL3 SDAD1 SDAD1P1 SDC1 SDC2 SDC3 SDC4 SDCBP SDCBP2 SDCBP2-AS1 SDCCAG8 SDE2 SDF2 SDF2L1 SDF4
SDHA SDHAF1 SDHAF2 SDHAF3 SDHAF4 SDHAP1 SDHAP2 SDHAP3 SDHAP4 SDHB SDHC SDHD SDK1 SDK1-AS1 SDK2 SDR16C5 SDR39U1 SDR42E1 SDS SDSL SEC11A SEC11C SEC13 SEC14L1 SEC14L2
SEC14L4 SEC14L5 SEC16A SEC1P SEC22A SEC22B SEC22C SEC23A SEC23A-AS1 SEC23B SEC23IP SEC24A SEC24B SEC24B-AS1 SEC24C SEC24D SEC31A SEC31B SEC61A1 SEC61A2 SEC61B SEC61G SEC61G-DT SEC62 SEC63
SECISBP2 SECISBP2L SECTM1 SEH1L SEL1L SEL1L2 SEL1L3 SELENBP1 SELENOF SELENOH SELENOI SELENOK SELENOM SELENON SELENOO SELENOOLP SELENOP SELENOS SELENOT SELENOV SELENOW SELL SELPLG SEM1 SEMA3A
SEMA3B SEMA3C SEMA3D SEMA3E SEMA3F SEMA3F-AS1 SEMA4A SEMA4B SEMA4C SEMA4D SEMA4F SEMA4G SEMA5A SEMA5A-AS1 SEMA5B SEMA6A SEMA6A-AS1 SEMA6A-AS2 SEMA6B SEMA6C SEMA6D SEMA7A SENCR SENP1 SENP2
SENP3 SENP5 SENP6 SENP7 SENP8 SEPHS1 SEPHS1P6 SEPSECS SEPTIN1 SEPTIN10 SEPTIN11 SEPTIN2 SEPTIN3 SEPTIN4 SEPTIN4-AS1 SEPTIN5 SEPTIN6 SEPTIN7 SEPTIN7-DT SEPTIN7P1 SEPTIN7P12 SEPTIN7P13 SEPTIN7P2 SEPTIN7P3 SEPTIN7P9
SEPTIN8 SEPTIN9 SEPTIN9-DT SERAC1 SERBP1 SERF2 SERGEF SERHL2 SERINC1 SERINC2 SERINC3 SERINC4 SERINC5 SERP1 SERP2 SERPINA1 SERPINA10 SERPINA11 SERPINA2 SERPINA3 SERPINA5 SERPINA7 SERPINA9 SERPINB1 SERPINB10
SERPINB11 SERPINB2 SERPINB6 SERPINB7 SERPINB8 SERPINB9 SERPINE1 SERPINE2 SERPINF1 SERPINF2 SERPING1 SERPINH1 SERPINI1 SERTAD1 SERTAD2 SERTAD3 SERTAD3-AS1 SERTAD4 SERTM1 SESN1 SESN2 SESN3 SESTD1 SET SETBP1
SETBP1-DT SETD1A SETD1B SETD2 SETD3 SETD4 SETD5 SETD6 SETD9 SETDB1 SETDB2 SETMAR SETP11 SETX SEZ6 SEZ6L SEZ6L2 SF1 SF3A1 SF3A2 SF3A3 SF3B1 SF3B2 SF3B3 SF3B4
SF3B5 SF3B6 SFI1 SFMBT1 SFMBT2 SFN SFPQ SFR1 SFRP1 SFRP4 SFRP5 SFSWAP SFT2D1 SFT2D2 SFT2D3 SFTA1P SFTA2 SFTA3 SFTPA2 SFTPC SFTPD SFXN1 SFXN2 SFXN3 SFXN4
SFXN5 SGCA SGCB SGCE SGCZ SGF29 SGIP1 SGK1 SGK2 SGK3 SGMS1 SGMS2 SGO1 SGO2 SGPL1 SGPP1 SGPP2 SGSH SGSM1 SGSM2 SGSM3 SGTA SGTB SH2B1 SH2B2
SH2B3 SH2D1A SH2D2A SH2D3A SH2D3C SH2D4A SH2D5 SH2D6 SH2D7 SH3BGR SH3BGRL SH3BGRL2 SH3BGRL3 SH3BP1 SH3BP2 SH3BP4 SH3BP5 SH3BP5L SH3D19 SH3GL1 SH3GL2 SH3GL3 SH3GLB1 SH3GLB2 SH3KBP1
SH3PXD2A SH3PXD2A-AS1 SH3PXD2B SH3RF1 SH3RF2 SH3RF3 SH3TC1 SH3TC2 SH3TC2-DT SH3YL1 SHANK1 SHANK2 SHARPIN SHB SHBG SHC1 SHC2 SHC3 SHC4 SHCBP1 SHD SHF SHFL SHH SHISA2
SHISA3 SHISA4 SHISA5 SHISA6 SHISA7 SHISA8 SHISA9 SHISAL1 SHISAL2A SHISAL2B SHKBP1 SHLD1 SHLD2 SHLD2P1 SHLD3 SHMT1 SHMT2 SHOC1 SHOC2 SHOX2 SHPK SHPRH SHQ1 SHROOM1 SHROOM2
SHROOM3 SHTN1 SIAE SIAH1 SIAH2 SIDT1 SIDT2 SIGIRR SIGLEC12 SIGLEC15 SIGLEC16 SIGLEC17P SIGLEC6 SIGLECL1 SIGMAR1 SIK2 SIK3 SIKE1 SIL1 SIM1 SIM2 SIMC1 SIN3A SIN3B SINHCAF
SIPA1 SIPA1L1 SIPA1L1-AS1 SIPA1L2 SIPA1L3 SIRAL1 SIRAL2 SIRLNT SIRPA SIRPB2 SIRPG-AS1 SIRT1 SIRT2 SIRT3 SIRT4 SIRT5 SIRT6 SIRT7 SIVA1 SIX1 SIX2 SIX3 SIX3-AS1 SIX4 SIX5
SIX6 SKA1 SKA2 SKA3 SKAP1 SKAP1-AS2 SKAP2 SKI SKIC2 SKIC3 SKIC8 SKIDA1 SKIL SKOR1 SKOR1-AS1 SKP1 SKP1P5 SKP2 SLA SLA2 SLAIN1 SLAIN2 SLAMF1 SLAMF6 SLAMF7
SLAMF8 SLAMF9 SLBP SLC10A3 SLC10A4 SLC10A6 SLC10A7 SLC11A1 SLC11A2 SLC12A1 SLC12A2 SLC12A2-DT SLC12A3 SLC12A4 SLC12A5 SLC12A5-AS1 SLC12A6 SLC12A7 SLC12A8 SLC12A9 SLC12A9-AS1 SLC13A3 SLC13A4 SLC13A5 SLC14A1
SLC14A2 SLC15A2 SLC15A3 SLC15A4 SLC16A1 SLC16A10 SLC16A12 SLC16A12-AS1 SLC16A13 SLC16A14 SLC16A2 SLC16A3 SLC16A4 SLC16A5 SLC16A6 SLC16A7 SLC16A8 SLC16A9 SLC17A1 SLC17A2 SLC17A3 SLC17A5 SLC17A6 SLC17A6-DT SLC17A7
SLC17A8 SLC17A9 SLC18A1 SLC18A3 SLC18B1 SLC19A1 SLC19A2 SLC19A3 SLC1A1 SLC1A2 SLC1A2-AS1 SLC1A2-AS2 SLC1A3 SLC1A4 SLC1A5 SLC1A6 SLC20A1 SLC20A2 SLC22A11 SLC22A15 SLC22A16 SLC22A17 SLC22A2 SLC22A20P SLC22A23
SLC22A24 SLC22A31 SLC22A4 SLC22A5 SLC22A7 SLC22A9 SLC23A1 SLC23A2 SLC24A1 SLC24A3 SLC24A4 SLC25A1 SLC25A10 SLC25A11 SLC25A12 SLC25A13 SLC25A14 SLC25A15 SLC25A16 SLC25A17 SLC25A18 SLC25A19 SLC25A20 SLC25A21 SLC25A21-AS1
SLC25A22 SLC25A23 SLC25A24 SLC25A25 SLC25A26 SLC25A27 SLC25A28 SLC25A29 SLC25A3 SLC25A30 SLC25A32 SLC25A33 SLC25A34 SLC25A35 SLC25A36 SLC25A37 SLC25A38 SLC25A39 SLC25A3P1 SLC25A4 SLC25A40 SLC25A42 SLC25A43 SLC25A44 SLC25A45
SLC25A46 SLC25A48 SLC25A5 SLC25A5-AS1 SLC25A51 SLC25A53 SLC25A5P5 SLC25A6 SLC26A1 SLC26A11 SLC26A2 SLC26A4 SLC26A5 SLC26A6 SLC26A7 SLC26A8 SLC26A9 SLC27A1 SLC27A2 SLC27A3 SLC27A4 SLC27A5 SLC27A6 SLC28A1 SLC28A2-AS1
SLC28A3 SLC28A3-AS1 SLC29A1 SLC29A2 SLC29A3 SLC29A4 SLC2A1 SLC2A1-DT SLC2A10 SLC2A11 SLC2A12 SLC2A13 SLC2A14 SLC2A2 SLC2A3 SLC2A4 SLC2A4RG SLC2A6 SLC2A8 SLC2A9 SLC2A9-AS1 SLC30A1 SLC30A2 SLC30A3 SLC30A4
SLC30A5 SLC30A6 SLC30A6-DT SLC30A7 SLC30A9 SLC31A1 SLC31A2 SLC32A1 SLC33A1 SLC33A2 SLC34A1 SLC35A1 SLC35A2 SLC35A3 SLC35A4 SLC35A5 SLC35B1 SLC35B2 SLC35B3 SLC35B4 SLC35C1 SLC35D1 SLC35D2 SLC35D3 SLC35D4
SLC35E1 SLC35E2B SLC35E3 SLC35E4 SLC35F1 SLC35F2 SLC35F3 SLC35F5 SLC35F6 SLC35G1 SLC35G2 SLC35H1 SLC36A1 SLC36A2 SLC36A3 SLC36A4 SLC37A1 SLC37A2 SLC37A3 SLC37A4 SLC38A1 SLC38A10 SLC38A11 SLC38A12 SLC38A2
SLC38A2-AS1 SLC38A3 SLC38A4-AS1 SLC38A5 SLC38A6 SLC38A7 SLC38A8 SLC38A9 SLC39A1 SLC39A10 SLC39A11 SLC39A13 SLC39A13-AS1 SLC39A14 SLC39A2 SLC39A3 SLC39A4 SLC39A5 SLC39A6 SLC39A7 SLC39A8 SLC39A9 SLC3A2 SLC40A1 SLC41A1
SLC41A2 SLC41A3 SLC41A3-AS1 SLC43A1 SLC43A2 SLC43A3 SLC44A1 SLC44A2 SLC44A3 SLC44A3-AS1 SLC44A4 SLC45A1 SLC45A2 SLC45A3 SLC45A4 SLC45A4-AS1 SLC46A1 SLC46A3 SLC47A1 SLC47A2 SLC48A1 SLC49A3 SLC49A4 SLC4A10 SLC4A11
SLC4A1AP SLC4A2 SLC4A3 SLC4A4 SLC4A5 SLC4A7 SLC4A8 SLC4A8-AS1 SLC50A1 SLC51A SLC51B SLC52A2 SLC52A3 SLC5A1 SLC5A10 SLC5A2 SLC5A3 SLC5A4-AS1 SLC5A5 SLC5A6 SLC5A9 SLC60A1 SLC60A2 SLC60A2-DT SLC61A1
SLC66A1 SLC66A2 SLC66A3 SLC67A1 SLC67A1-AS SLC67A2 SLC68A1 SLC6A11 SLC6A12 SLC6A12-AS1 SLC6A13 SLC6A14P3 SLC6A15 SLC6A16 SLC6A17 SLC6A19 SLC6A20 SLC6A5 SLC6A6 SLC6A8 SLC6A9 SLC71A1 SLC71A2 SLC71A3P SLC75A1
SLC7A1 SLC7A11 SLC7A11-AS1 SLC7A2 SLC7A2-IT1 SLC7A5 SLC7A5P1 SLC7A6 SLC7A6OS SLC7A7 SLC7A8 SLC7A9 SLC8A1 SLC8A2 SLC8A3 SLC8B1 SLC9A1 SLC9A2 SLC9A3 SLC9A3-OT1 SLC9A4 SLC9A5 SLC9A6 SLC9A7 SLC9A7P1
SLC9A8 SLC9A9 SLC9A9-AS1 SLC9B1 SLC9B2 SLC9C2 SLC9D1 SLCO1A2 SLCO1B3 SLCO1C1 SLCO2A1 SLCO2B1 SLCO3A1 SLCO4A1 SLCO4A1-AS1 SLCO4C1 SLCO5A1 SLCO5A1-AS1 SLEAR SLF1 SLF2 SLFN11 SLFN12 SLFN12L SLFN13
SLFN14 SLFN5 SLIRP SLIRP-OT1 SLIT1 SLIT2 SLIT3 SLITRK3 SLITRK5 SLITRK6 SLK SLMAP SLPI SLTM SLU7 SLURP1 SLX1A-SULT1A3 SLX4 SLX4IP SLX9 SMAD1 SMAD2 SMAD3 SMAD3-AS1 SMAD4
SMAD5 SMAD6 SMAD7 SMAD9 SMAGP SMAP1 SMAP2 SMARCA2 SMARCA4 SMARCA5 SMARCAD1 SMARCAD1-DT SMARCAL1 SMARCB1 SMARCC1 SMARCC2 SMARCD1 SMARCD2 SMARCD3 SMARCE1 SMASR SMC1A SMC1B SMC2 SMC3
SMC4 SMC5 SMC6 SMCHD1 SMCO2 SMCO4 SMCR8 SMDT1 SMG1 SMG1P1 SMG1P3 SMG1P5 SMG5 SMG6 SMG7 SMG7-AS1 SMG8 SMG9 SMIM1 SMIM10 SMIM10L1 SMIM10L2B SMIM12 SMIM13 SMIM14
SMIM14-DT SMIM15 SMIM19 SMIM2-AS1 SMIM20 SMIM26 SMIM28 SMIM29 SMIM29-AS1 SMIM30 SMIM32 SMIM35 SMIM36 SMIM43 SMIM5 SMIM7 SMKR1 SMN2 SMNDC1 SMO SMOX SMPD1 SMPD2 SMPD3 SMPD4
SMPD4BP SMPDL3A SMPDL3B SMS SMTN SMTNL2 SMU1 SMUG1 SMUG1-AS1 SMURF1 SMURF2 SMYD2 SMYD3 SMYD3-AS1 SMYD4 SMYD5 SNAI1 SNAI2 SNAI3 SNAI3-AS1 SNAP23 SNAP25 SNAP25-AS1 SNAP29 SNAP47
SNAP91 SNAPC1 SNAPC2 SNAPC3 SNAPC4 SNAPC5 SNAPIN SNCA SNCA-AS1 SNCAIP SNCAIP-AS2 SNCAIP-AS3 SNCB SNCG SND1 SNED1 SNF8 SNHG1 SNHG10 SNHG11 SNHG12 SNHG15 SNHG16 SNHG17 SNHG19
SNHG20 SNHG21 SNHG25 SNHG26 SNHG28 SNHG29 SNHG3 SNHG31 SNHG32 SNHG33 SNHG4 SNHG5 SNHG7 SNHG8 SNIP1 SNN SNORA10 SNORA13 SNORA14B SNORA16A SNORA17A SNORA17B SNORA18 SNORA20 SNORA21
SNORA21B SNORA23 SNORA24 SNORA24B SNORA25 SNORA26 SNORA32 SNORA33 SNORA35 SNORA37 SNORA38 SNORA38B SNORA3A SNORA3B SNORA40 SNORA41 SNORA44 SNORA48 SNORA50C SNORA57 SNORA64 SNORA67 SNORA68 SNORA70C SNORA70J
SNORA71D SNORA71E SNORA73A SNORA73B SNORA74C-1 SNORA74C-2 SNORA78 SNORA7A SNORA80B SNORA80D SNORA84 SNORA9 SNORC SNORD10 SNORD100 SNORD101 SNORD104 SNORD105 SNORD110 SNORD114-16 SNORD114-2 SNORD114-20 SNORD114-21 SNORD114-22 SNORD114-27
SNORD114-28 SNORD114-29 SNORD115-3 SNORD118 SNORD11B SNORD12 SNORD121B SNORD125 SNORD12B SNORD12C SNORD13 SNORD13E SNORD13P3 SNORD14B SNORD15A SNORD16 SNORD17 SNORD18A SNORD18B SNORD19 SNORD1A SNORD1B SNORD1C SNORD2 SNORD22
SNORD24 SNORD25 SNORD26 SNORD27 SNORD28 SNORD31B SNORD32A SNORD33 SNORD34 SNORD35B SNORD36B SNORD37 SNORD38A SNORD38B SNORD38D SNORD3G SNORD3J SNORD3P1 SNORD42B SNORD43 SNORD45C SNORD46 SNORD48 SNORD49A SNORD4A
SNORD4B SNORD50B SNORD52 SNORD54 SNORD55 SNORD56B SNORD58A SNORD58B SNORD59A SNORD6 SNORD60 SNORD61 SNORD65 SNORD65B SNORD65C SNORD70B SNORD73B SNORD77B SNORD83A SNORD84 SNORD93 SNORD95 SNORD96A SNPH SNRK
SNRNP200 SNRNP25 SNRNP27 SNRNP35 SNRNP40 SNRNP48 SNRNP70 SNRPA SNRPA1 SNRPA1-DT SNRPB SNRPB2 SNRPC SNRPD1 SNRPD2 SNRPD3 SNRPE SNRPF SNRPF-DT SNRPG SNRPGP20 SNRPN SNTA1 SNTB1 SNTB2
SNTG1 SNTG2 SNTG2-AS1 SNU13 SNUPN SNURF SNW1 SNX1 SNX10 SNX10-AS1 SNX11 SNX12 SNX13 SNX14 SNX15 SNX16 SNX17 SNX18 SNX19 SNX2 SNX21 SNX22 SNX24 SNX25 SNX25P1
SNX27 SNX29 SNX29P2 SNX3 SNX30 SNX30-DT SNX31 SNX32 SNX33 SNX4 SNX5 SNX6 SNX7 SNX8 SNX9 SOAT1 SOBP SOCS1 SOCS2 SOCS2-AS1 SOCS3 SOCS3-DT SOCS4 SOCS5 SOCS6
SOCS7 SOD1 SOD1P3 SOD2 SOD3 SON SORBS1 SORBS2 SORBS3 SORCS1 SORCS2 SORD SORD2P SORL1 SORT1 SOS1 SOS2 SOSTDC1 SOWAHA SOWAHC SOWAHD SOX12 SOX13 SOX15 SOX17
SOX18 SOX2 SOX2-OT SOX21 SOX21-AS1 SOX3 SOX4 SOX5 SOX5-AS1 SOX6 SOX7-AS1 SOX8 SOX9-AS1 SP1 SP100 SP110 SP140 SP140L SP2 SP3 SP4 SP5 SP6 SP7 SP8
SP9 SPA17 SPAAR SPACA5 SPACA6 SPACA9 SPAG1 SPAG16 SPAG17 SPAG4 SPAG5 SPAG6 SPAG7 SPAG8 SPAG9 SPAM1 SPANXA1 SPARC SPARCL1 SPART SPART-AS1 SPAST SPATA1 SPATA13 SPATA13-AS1
